Organism: Rattus norvegicus
Source: Gene Ontology annotations
Aspect: biological process
Evidence codes: IBA biological aspect of ancestor; ISO sequence orthology; ISS sequence or structural similarity

Genes annotated directly (2):
- Fxr1 (FMR1 autosomal homolog 1): involved in, ISS; ISO
- Ndc1 (NDC1 transmembrane nucleoporin): involved in, ISO

Genes annotated directly: involved in, IBA (4):
- Efcc1 (EF-hand and coiled-coil domain containing 1)
- Lmna (lamin A/C)
- Lmnb1 (lamin B1)
- Lmnb2 (lamin B2)

GO term: nuclear pore localization
Any process in which nuclear pores are transported to, or maintained in, a specific location.
Identifier: GO:0051664
Synonyms: establishment and maintenance of nuclear pore localization; nuclear pore localisation
Parent terms: is a nucleus organization; is a protein-containing complex localization; is a localization within membrane
